# arthrogryposis, renal dysfunction, and cholestasis 2

Organism: Homo sapiens
Source: GenCC gene-disease validity submissions

Genes (1):
- VIPAS39 (VPS33B interacting protein, apical-basolateral polarity regulator, spe-39 homolog): definitive (autosomal recessive, ClinGen) PMID:20190753 PMID:22753090; strong (autosomal recessive, Labcorp Genetics (formerly Invitae)) PMID:20190753 PMID:22753090; definitive (autosomal recessive, G2P); strong (autosomal recessive, PanelApp Australia) PMID:20190753 PMID:35151346

Identifier: MONDO:0013255
